Gene list: PMC6436215-13073 2019 626 MOESM2 ESM.xlsx-PCM-RXRA RXRA
Species: Homo sapiens
Database: Enrichr library Rummagene transcription factors
Study: PMC6436215
Set type: gene sets mined from supplementary tables of open-access papers
Resource: https://rummagene.com/

Genes (159):
ARHGDIA, ARSB, ASPA, ATP6V0A4, ATP6V0D2, ATP6V1C1, ATP6V1E1, BCKDHB, BSG, CAPN2, CASP8, CDC16, CDK5, CDON, CEP78, CHCHD6, CHPF, CHSY3, CLDN1, CNOT9, COL11A1, COL13A1, COL16A1, COL18A1, COL4A5,
COL6A3, COL7A1, COL8A1, COL9A3, COPS7A, CSK, CSTF3, CXCL1, CXCL12, CXCL2, CXCL3, CYP2J2, D2HGDH, DBNL, DLC1, DLG3, DPYD, DSC2, DSP, DUSP7, EGFR, EGR1, EIF1B, EIF3A, ELF3,
EPHX2, ERAP1, EREG, ESRRA, ETF1, EVPL, EXOC1, F2, FBXL4, FCER1G, FGD4, FGF1, FGF2, FGR, FOXA1, FPR1, GCK, GLB1, GNB4, GPC5, GPC6, GRB2, GRIK1, GUK1, HARS1,
HDAC9, HNRNPH1, HSP90AB1, HSP90AB3P, HSPA5, HSPG2, IARS1, IFI35, IL1B, IMP3, IRF1, ITGB3BP, KCNA2, KIF5A, KRT7, LAMC2, LGR4, LIPC, LYAR, MAML1, MIS12, MMP2, MPC2, MRPL3, MYO1C,
MYOG, NAT10, NF2, NFASC, NFKB2, NIP7, NOC3L, NOS1, NPEPPS, NR1H2, NSL1, NUP54, OSBPL1A, OSMR, PAFAH1B1, PAK2, PANX1, PARD6A, PATJ, PDCD11, PDGFRB, PHC2, PHF21A, PLAU, PNPLA3,
POLR1D, PPP1R15A, PTGES, PTPRZ1, REL, RPL35A, RPL9, RPLP1, RPS4X, SEC24C, SELL, SFRP1, SFRP2, SHC4, SLC15A3, SLC22A7, SLPI, SMAD5, SMAD6, SMURF2, SORBS3, STAR, TAF2, TCF4, TDO2,
TIAL1, TIMM21, TLR7, TNFRSF17, TRAF1, UQCRQ, WLS, WNT4, YES1
